endosome
Canis lupus familiaris, Gene Ontology annotations

A vacuole to which materials ingested by endocytosis are delivered.

Identifier: GO:0005768
Parent terms: is a cytoplasmic vesicle; part of endomembrane system
Child terms with annotated genes: early endosome (288); late endosome (239); endosome membrane (374); endosome lumen (7); CORVET complex (6); endolysosome (9); ESCRT complex (29); pinosome (6); recycling endosome (150); tubular endosome (2); sorting endosome (4); presynaptic endosome (5); postsynaptic endosome (10); endosomal intralumenal vesicle (5); TRAPPII protein complex (6)
Aspect: cellular component
Further genes annotated only to more specific terms: 520
Evidence codes: IBA biological aspect of ancestor; IDA direct assay; IEA electronic annotation; ISS sequence or structural similarity

Genes annotated directly (11):
- ABCB11 (ATP binding cassette subfamily B member 11): located in, ISS; IEA
- ACKR3 (atypical chemokine receptor 3): located in, ISS; IEA
- ANXA2 (annexin A2): located in, ISS
- CAV1 (caveolin 1): located in, ISS; IEA
- CHMP2B (charged multivesicular body protein 2B): colocalizes with, IEA
- CHMP4A (charged multivesicular body protein 4A): colocalizes with, IEA
- COMMD1 (copper metabolism domain containing 1): located in, IEA | is active in, IBA
- MYO1B (myosin IB): located in, IDA PMID:11208135
- MYO1D (myosin ID): located in, IDA PMID:11208135
- MYO1E (myosin IE): located in, IDA PMID:11208135
- SPAST (spastin): colocalizes with, IEA | located in, IEA

Genes annotated directly: located in, IEA (150):
A0A8I3MDY7, A0A8I3N0Q9, A0A8I3N4V5, A0A8I3S365, ABCA1, ABCB6, ABCG4, ACE, ANKFY1, ANXA1, APPL1, APPL2, ARAP1, ASTN2, ATP6V0A4, ATP6V0B, ATP6V0D2, ATP9A, AVPR1A, AVPR2, BACE1, BET1L, BIN1, CALY, CBLIF,
CCR5, CD164, CDK2, CDKN1B, CLEC18C, CLTA, CLTC, DGKQ, DOP1A, DYSF, EGFR, EHBP1, EHBP1L1, EHD1, EPN2, EPN3, EZR, FGFR4, FKBP15, FLOT1, FLOT2, FLT1, FYCO1, GAPVD1, GPR135,
GPR161, GRAP2, HGS, HMGB1, LAMP1, LAMP2, LAPTM4B, LEPROT, LEPROTL1, LOC111093726, LPAR1, LRP2, LRRK2, M6PR, MAGEL2, MARCHF3, MIB2, NPC1, NSG1, NSG2, NTRK1, OCIAD2, OPRM1, OSBPL1A, PACSIN1,
PACSIN3, PDCD6, PI4K2A, PLD1, QTRT1, RAB11FIP3, RAB11FIP4, RAB35, RAB4A, RAB5A, RAB5C, RASSF9, RNF112, RNF13, RNF167, RNF32, RPS6KC1, SLA, SLC11A2, SLC26A7, SLC46A1, SLC66A2, SLC9A6, SMPD1, SNX1,
SNX10, SNX11, SNX17, SNX2, SNX27, SNX4, SNX5, SORL1, SPPL2B, STAMBPL1, STARD3, STARD3NL, STEAP3, STX4, STX7, STX8, SYT3, SYTL4, TGFB2, TGOLN2, TJAP1, TLR7, TLR8, TMEM106B, TMEM184A,
TMEM192, TNFAIP1, TNK2, TOM1, TOM1L2, TRIM27, TSG101, UBAP1, UBR4, USP8, VAC14, VAMP4, VAMP8, VIPAS39, VMA22, VPS18, VPS28, VPS35, VPS36, VPS37B, VPS8, WIPI1, YKT6, ZNRF1, ZNRF2

Genes annotated directly: is active in, IBA | located in, IEA (48):
ACKR5, AP1AR, ARRDC3, ARRDC5, ASTN1, ATP9B, BACE2, C9orf72, CLINT1, CLVS1, CLVS2, CTSE, DOP1B, ENTHD1, EPN1, EXPH5, GPR61, GPR62, LOC119876970, LRPAP1, OCIAD1, PACSIN2, PDCD6IP, PI4K2B, PIK3C3,
PRSS16, PTPN23, RAB11FIP2, RAB3A, RABEP1, SNX25, SNX32, SNX6, STAMBP, STEAP1, STEAP2, TICAM1, TICAM2, TOM1L1, UNC93B1, UVRAG, VPS11, VPS16, VPS26C, VPS35L, VPS4A, WASHC4, WASHC5

Genes annotated directly: is active in, IBA (13):
RAB12 RAB13 RAB40B A0A8I3PJ22 LOC100686869 RAB24 RAB33A RAB26 RAB37 RAB33B VPS26B RAB17 A0A8I3PEM5

Genes annotated directly: located in, IEA; ISS (5):
- GP2 (glycoprotein 2)
- TLR9 (toll like receptor 9)
- RAB10 (RAB10, member RAS oncogene family)
- CUBN (cubilin)
- CDH1 (cadherin 1)
